# acetylcholine transport

Organism: Rattus norvegicus
Source: Gene Ontology annotations
Aspect: biological process
Evidence codes: IDA direct assay; IEA electronic annotation; IMP mutant phenotype; ISO sequence orthology

The directed movement of acetylcholine into, out of or within a cell, or between cells, by means of some agent such as a transporter or pore. Acetylcholine is an acetic acid ester of the organic base choline and functions as a neurotransmitter, released at the synapses of parasympathetic nerves and at neuromuscular junctions.

Genes annotated directly (4):
- Arl2 (ARF like GTPase 2): involved in, IDA PMID:9208929
- Slc18a3 (solute carrier family 18 member A3): involved in, IMP PMID:15924414
- Slc22a1 (solute carrier family 22 member 1): involved in, IDA PMID:15817714; IEA; ISO
- Slc22a2 (solute carrier family 22 member 2): involved in, IDA PMID:15817714; IEA; ISO

Further genes annotated to more specific terms (2):
- Slc22a4 (solute carrier family 22 member 4)
- Slc44a4 (solute carrier family 44, member 4)

Identifier: GO:0015870
Parent terms: is a nitrogen compound transport; is a acetate ester transport
Child terms with annotated genes: acetylcholine uptake (2); acetylcholine secretion (1)
